Gene set: XRN1
Organism: Saccharomyces cerevisiae
Source: YeastEnrichr library PPI Hubs BioGRID 2018
Set type: interaction partners of the named gene

Genes (114):
- MSL5 (mRNA splicing protein MSL5)
- PIL1 (lipid-binding protein PIL1)
- PUF2 (Puf2p)
- TOM1 (E3 ubiquitin-protein ligase TOM1)
- CBF5 (pseudouridine synthase CBF5)
- LSP1 (lipid-binding protein LSP1)
- CIC1 (Cic1p)
- SUS1 (Sus1p)
- TIF4631 (translation initiation factor eIF4G)
- IMD4 (IMP dehydrogenase IMD4)
- ISR1 (putative protein kinase ISR1)
- ESP1 (separase)
- RPC82 (DNA-directed RNA polymerase III subunit C82)
- SNU56 (Snu56p)
- RLP7 (Rlp7p)
- PRP19 (E3 ubiquitin-protein ligase PRP19)
- SKA1 (Ska1p)
- BRE5 (Bre5p)
- SBP1 (Sbp1p)
- YGR054W (translation initiation factor 2A)
- SKI8 (SKI complex subunit WD repeat protein SKI8)
- RPC40 (DNA-directed RNA polymerase core subunit RPC40)
- BFR1 (Bfr1p)
- PDS5 (sister chromatid cohesion factor PDS5)
- HHT1 (histone H3)
- LAS1 (rRNA-processing protein LAS1)
- LSM3 (U4/U6-U5 snRNP complex subunit LSM3)
- SCP160 (Scp160p)
- PRP43 (DEAH-box ATP-dependent RNA helicase PRP43)
- UBC9 (E2 SUMO-conjugating protein UBC9)
- BPT1 (ATP-binding cassette bilirubin transporter BPT1)
- NAB3 (Nab3p)
- GIS2 (mRNA-binding translational activator GIS2)
- CRM1 (exportin CRM1)
- BUL2 (ubiquitin-ubiquitin ligase BUL2)
- UBP3 (mRNA-binding ubiquitin-specific protease UBP3)
- DHH1 (DExD/H-box ATP-dependent RNA helicase DHH1)
- IMD3 (IMP dehydrogenase IMD3)
- PUF3 (mRNA-binding protein PUF3)
- NOP58 (RNA-processing protein NOP58)
- SMY2 (Smy2p)
- CSE4 (centromeric DNA-binding histone H3-like protein CSE4)
- SSD1 (mRNA-binding translational repressor SSD1)
- NOP1 (rRNA methyltransferase NOP1)
- RRP17 (rRNA-processing protein RRP17)
- CBC2 (nuclear cap-binding protein subunit CBC2)
- SKI2 (SKI complex RNA helicase subunit SKI2)
- LSM4 (U6 snRNA complex subunit LSM4)
- TMA108 (Tma108p)
- MUD2 (Mud2p)
- NPL3 (mRNA-binding protein NPL3)
- SHO1 (osmosensor SHO1)
- PTK1 (putative serine/threonine protein kinase PTK1)
- HTA2 (histone H2A)
- RPL16A (60S ribosomal protein uL13 RPL16A)
- DCS1 (5'-(N(7)-methyl 5'-triphosphoguanosine)-(mRNA) diphosphatase)
- LSM6 (U4/U6-U5 snRNP complex subunit LSM6)
- NAM8 (Nam8p)
- STM1 (Stm1p)
- RPF2 (rRNA-binding ribosome biosynthesis protein RPF2)
- TMA46 (translation machinery-associated protein TMA46)
- HHT2 (histone H3)
- LSM2 (Sm-like protein LSM2)
- BCK1 (mitogen-activated protein kinase kinase kinase BCK1)
- PXA2 (ATP-binding cassette long-chain fatty acid transporter PXA2)
- LSM7 (Sm-like protein LSM7)
- LSM1 (Lsm1p)
- NOC4 (ribosome biosynthesis protein NOC4)
- CTK1 (cyclin-dependent serine/threonine protein kinase CTK1)
- LSM5 (RNA-binding protein LSM5)
- PXA1 (ATP-binding cassette long-chain fatty acid transporter PXA1)
- SGV1 (cyclin-dependent serine/threonine protein kinase SGV1)
- ISW1 (chromatin-remodeling ATPase ISW1)
- DCP1 (Dcp1p)
- CMR1 (Cmr1p)
- PHO4 (phosphate-sensing transcription factor PHO4)
- SAM50 (SAM complex subunit SAM50)
- NOP13 (Nop13p)
- MRPL10 (mitochondrial 54S ribosomal protein uL15m MRPL10)
- PMP1 (proteolipid ATPase)
- SSB2 (Hsp70 family ATPase SSB2)
- HHF1 (histone H4)
- DCP2 (decapping enzyme complex catalytic subunit)
- PAB1 (polyadenylate-binding protein)
- NOP4 (mRNA-binding ribosome biosynthesis protein NOP4)
- CDC34 (SCF E2 ubiquitin-protein ligase catalytic subunit CDC34)
- HEK2 (Hek2p)
- SSA1 (Hsp70 family ATPase SSA1)
- EDC3 (Edc3p)
- RPB3 (DNA-directed RNA polymerase II core subunit RPB3)
- COQ9 (ubiquinone biosynthesis protein COQ9)
- YRA1 (RNA-binding protein YRA1)
- LSM8 (U4/U6-U5 snRNP complex subunit LSM8)
- YAK1 (serine/threonine protein kinase YAK1)
- XRN1 (chromatin-binding exonuclease XRN1)
- MUD1 (Mud1p)
- ULP2 (SUMO protease ULP2)
- PAT1 (deadenylation-dependent mRNA-decapping factor PAT1)
- NRD1 (Nrd1 complex RNA-binding subunit)
- MLP2 (Mlp2p)
- VAM6 (Vam6p)
- RPN11 (proteasome regulatory particle lid subunit RPN11)
- KNS1 (serine/threonine protein kinase KNS1)
- AGR3
- CDC33 (translation initiation factor eIF4E)
- HHF2 (histone H4)
- RVB1 (RuvB family ATP-dependent DNA helicase pontin)
- NAB2 (mRNA-binding protein NAB2)
- LUC7 (Luc7p)
- ASC1 (40S ribosomal protein RACK1 ASC1)
- CQD1 (Cqd1p)
- DED1 (DEAD-box ATP-dependent RNA helicase DED1)
- KRI1 (Kri1p)
- NOP15 (rRNA-binding ribosome biosynthesis protein NOP15)
